CYP4V2 (Homo sapiens): relations recorded in curated interaction databases

CYP4V2 interacts with CXCR6 (BioGRID) [PMID 28514442]; GATC (IntAct/BioGRID) [PMID 28514442, 33961781]; HNRNPL (BioGRID) [PMID 28611215]; LYN (BioGRID) [PMID 23503679]; MTDH (BioGRID) [PMID 22199357]; NEMF (IntAct/BioGRID) [PMID 28514442]; SIN3A (BioGRID) [PMID 16030350]; ZNF420 (IntAct/BioGRID) [PMID 21988832].